# TP53 Signaling in Pancreatic Neoplasms

Organism: Homo sapiens
Source: Enrichr library Elsevier Pathway Collection
Set type: genes taking part in a curated pathway
Resource: http://www.transgene.ru/disease-pathways/

Genes (22):
APAF1 ATM BAX CASP3 CASP9 CCNA1 CCND1 CCND2 CCND3 CCNE1 CDC25A CDK2 CDK4 CDK6 CDKN1A CDKN1B CDKN2A CHEK2 CYCS E2F1 RB1 TP53
